Organism: Homo sapiens
Source: miEAA, miRWalk GO mature

microRNAs (20):
hsa-let-7d, hsa-miR-128-3p, hsa-miR-125a-5p, hsa-miR-326, hsa-miR-335-5p, hsa-miR-30a-5p, hsa-miR-125b-5p, hsa-miR-146b-5p, hsa-miR-449c-5p, hsa-miR-99b-5p, hsa-miR-148b-3p, hsa-miR-124-3p, hsa-miR-196a-5p, hsa-miR-155-5p, hsa-miR-2116-3p, hsa-miR-10b-5p, hsa-miR-10a-5p, hsa-miR-331-3p, hsa-miR-26b-5p, hsa-miR-92a-3p

microRNA set: GO0050482 arachidonic acid secretion
